GO term: reciprocal meiotic recombination
Species: Xenopus laevis
Database: Gene Ontology annotations
Description: The cell cycle process in which double strand breaks are formed and repaired through a single or double Holliday junction intermediate. This results in the equal exchange of genetic material between non-sister chromatids in a pair of homologous chromosomes. These reciprocal recombinant products ensure the proper segregation of homologous chromosomes during meiosis I and create genetic diversity.
Identifier: GO:0007131
Synonyms: gene conversion with reciprocal crossover
Parent terms: is a reciprocal homologous recombination; is a meiotic cell cycle process; part of meiosis I
Child terms with annotated genes: resolution of meiotic recombination intermediates (2); double-strand break repair involved in meiotic recombination (1)
Aspect: biological process
Evidence codes: IEA electronic annotation

Genes annotated directly: acts upstream of or within, IEA (4):
trip13.L, ccnb1ip1.L, dmc1.L, rnf212b.L

Further genes annotated to more specific terms (3):
shoc1.L fignl1.L cenps.L
